# GO0043679 axon terminus

Organism: Rattus norvegicus
Source: miEAA, miRWalk GO mature

microRNAs (2):
- rno-miR-23a-3p
- rno-miR-34a-5p
